Organism: Homo sapiens
Source: LncTarD

Positively regulated targets (2):
- MET (MET proto-oncogene, receptor tyrosine kinase): Colorectal cancer, ceRNA(miR-27a), cell proliferation(+);cell invasion(+);prognosis; PMID 34050266
- SOX9 (SRY-box transcription factor 9): Serous ovarian carcinoma, transcriptional regulation, tumorigenesis(+); PMID 32076467

Regulator (lncRNA or gene): NRAD1 (non-coding RNA in the aldehyde dehydrogenase 1A pathway)
